# HIF1A-AS3 (HIF1A antisense RNA 3)

Organism: Homo sapiens
Source: LncTarD

Positively regulated targets (1):
- POU5F1 (POU class 5 homeobox 1): Cervical cancer, epithelial to mesenchymal transition(+);cell proliferation(+);cell migration(+);cell invasion(+); PMID 33243752
